Gene set: CHD2
Species: Homo sapiens
Database: Enrichr library Enrichr Submissions TF-Gene Coocurrence
Set type: genes that most often occur with a transcription factor in gene lists submitted by users
Resource: http://amp.pharm.mssm.edu/Enrichr

Genes (299):
MATR3, SLC38A1, ATP1A1, PIGU, STAT3, NUAK1, AKAP9, ZMIZ1, CDC42BPB, GSE1, PLEC, PNN, SQSTM1, BCLAF1, AFF1, BRD2, AHDC1, POLR2A, PRRC2C, LPP, PPP1R12A, CREBBP, PDCD4, ARID1A, NKTR,
SRRM2, RUNX1, FOXP1, FN1, KLHL24, CREBRF, ATP2A2, DDX5, CSNK1E, TRIB1, KAT2B, DST, DUSP6, RBBP6, ERBIN, HOOK1, DDX17, NLRP6, BBX, NFKBIA, PNRC1, SMARCA2, BACH1, ARID5B, NCKAP1,
PPP1R15A, HNRNPA2B1, YTHDC1, NCOA3, PHIP, POGZ, CTCF, HNRNPH1, INTS6, MYC, ANK2, IRF2BP2, DICER1, MED13L, NFIA, HIPK2, DDX3X, JUNB, SETD2, ETS1, CUX1, CELF2, KMT2C, GADD45A, ARID1B,
SMG1, BAZ2B, CPEB4, ADNP, RAI1, BIRC6, EGR1, CHD3, BTG1, WSB1, UBR5, MYO9B, FOS, CELSR1, ANKRD12, ACTB, TET2, HSPA5, CTNNB1, EFNA2, ARHGAP5, CDKN1A, PBX1, OGA, CUL3,
HNRNPU, HECTD1, BCL6, EP300, DOCK5, SON, DDR2, MGA, GPI, CHD7, HUWE1, ECE1, LMNA, SRSF11, ANKRD17, NAV2, JMJD1C, EPRS1, TNFAIP3, ATF7IP, FOXO3, RERE, WAC, SMARCA4, MDM4,
CHD4, THBS1, HHAT, DIP2A, DDIT4, NR4A2, MEF2D, DYNC1H1, IGF1R, TOP1, SLC38A2, KAT6B, TRIO, PRKCSH, UBC, BRWD1, PABPC1, FUBP1, CCND2, CIRBP, BPTF, CHD9, MBNL1, SMAD3, ANKRD11,
MED13, KLF9, NIPBL, AGO2, PRRC2B, ASH1L, LDLR, PHF2, SPAG9, RBM39, COLEC11, POLR1G, ACTN1, MYCBP2, RFX7, FRYL, NUFIP2, PICALM, ZMYND8, AKAP13, ARID2, LUC7L3, BTG2, IRS2, SFPQ,
ZBTB20, PUM1, CHD6, TCF7L2, KLF4, BAZ2A, SLC2A1, CHD8, KMT2A, LRRFIP1, ATXN1, PIK3R1, SKIL, PNISR, NCOA6, LCOR, DYRK1A, SVIL, NR3C1, PHF3, ITGA6, CTDSP2, MYH9, NF1, HIVEP2,
TSC22D3, TXNIP, ARID4B, FLNB, PDPK1, SPTBN1, DUSP1, AFF4, FBXO11, WDFY3, CD44, KDM3A, UTRN, KDM6B, WNK1, ATF3, ZFP36L2, SETD5, RTN4, SPEN, JUND, FOSL2, BHLHE40, CCNL1, MARCKS,
MCL1, CHD1, GNAS, OGT, EIF5, GSK3B, TBL1XR1, KDM5B, YWHAZ, ABCA1, HIF1A, DNMT3A, NFAT5, MYH10, KLF6, MDM2, ZNF292, MACF1, MALAT1, PTEN, PKN1, AHNAK, JUN, KMT5B, ZFHX3,
TNRC6A, NCOR2, KLF3, NFIB, RANBP2, ATP1B1, BCL11A, SYNE1, NSD1, FNDC3B, MBD5, HOOK2, VEGFA, NCOR1, PXDN, PHF21A, JARID2, RREB1, HBP1, ABR, MBNL2, TCF4, KAT6A, EIF4A2, TNRC6B,
RBM33, SRCAP, ZFP36L1, KMT2E, RICTOR, RBM25, AURKB, TRAF3, ARRDC3, ZFP36, NEAT1, CCND1, LRIG1, TRIP12, DOT1L, SGK1, CFLAR, SF3B1, SLC3A2, HSPA8, ATRX, TRIM33, MAP4K4, MSI2
